microRNA set: GO0035924 cellular response to vascular endothelial growth factor stimulus
Species: Homo sapiens
Database: miEAA, miRWalk GO mature

microRNAs (61):
hsa-let-7a-5p, hsa-let-7b-5p, hsa-let-7d-5p, hsa-miR-100-5p, hsa-miR-101-3p, hsa-miR-106a-5p, hsa-miR-106b-5p, hsa-miR-107, hsa-miR-1229-3p, hsa-miR-124-3p, hsa-miR-125a-5p, hsa-miR-126-3p, hsa-miR-130b-3p, hsa-miR-133a-3p, hsa-miR-134-5p, hsa-miR-140-5p, hsa-miR-145-5p, hsa-miR-147a, hsa-miR-148a-3p, hsa-miR-150-5p, hsa-miR-155-5p, hsa-miR-15a-5p, hsa-miR-15b-5p, hsa-miR-16-5p, hsa-miR-17-5p,
hsa-miR-183-5p, hsa-miR-193b-3p, hsa-miR-195-5p, hsa-miR-196a-5p, hsa-miR-197-3p, hsa-miR-19b-1-5p, hsa-miR-200b-3p, hsa-miR-200c-3p, hsa-miR-205-5p, hsa-miR-20a-5p, hsa-miR-20b-5p, hsa-miR-21-5p, hsa-miR-26b-5p, hsa-miR-29b-3p, hsa-miR-29c-3p, hsa-miR-302d-3p, hsa-miR-324-5p, hsa-miR-330-3p, hsa-miR-331-3p, hsa-miR-335-5p, hsa-miR-34a-5p, hsa-miR-34b-3p, hsa-miR-34b-5p, hsa-miR-361-5p, hsa-miR-372-3p,
hsa-miR-373-3p, hsa-miR-378a-3p, hsa-miR-383-5p, hsa-miR-424-5p, hsa-miR-503-5p, hsa-miR-504-5p, hsa-miR-520g-3p, hsa-miR-520h, hsa-miR-615-3p, hsa-miR-9-5p, hsa-miR-93-5p
